Cerrophidion sasai: curated Gene Ontology annotations
Source: UniProt-GOA
Evidence codes: IDA direct assay

venom-mediated suppression of platelet aggregation (biological process, GO:0044477)
- C0HJM5 (Disintegrin sasaimin): involved in, IDA PMID:25457103

extracellular region (cellular component, GO:0005576)
- C0HJM5: located in, IDA PMID:25457103
